congenital anomalies of the kidney and urinary tract 3
Homo sapiens, Rat Genome Database disease ontology annotations

A congenital anomalies of the kidney and urinary tract that has material basis in heterozygous mutation in the NRIP1 gene on chromosome 21q11-q21.

Identifier: DOID:0051078
Synonyms: CAKUT3; congenital anomalies of kidney and urinary tract 3; NRIP1-related condition
Parent terms: is a congenital anomalies of the kidney and urinary tract
Evidence codes: IAGP association of genotype and phenotype

Genes annotated directly (1):
- NRIP1 (nuclear receptor interacting protein 1): IAGP from ClinVar; IAGP from OMIM; IAGP from ClinVar PMID:25741868; 1 more
